Relations of Homo sapiens MSC in MSigDB transcription factor motif sets, through Pathway Commons

MSC has its expression controlled by FOXD1; FOXF2; FOXO4; PAX4; REL; RELA; TBP; TCF3.